Relations of Homo sapiens CALCRL in curated interaction databases, through Pathway Commons

CALCRL interacts with ADM (HPRD) [PMID 9620797]; ARRB2 (HPRD) [PMID 11535606]; BRAF (HPRD) [PMID 16810323]; CALCA (IntAct/BioGRID/HPRD) [PMID 9620797, 23597562, 30209400, 33602864]; COASY (HPRD) [PMID 15589845]; CRCP (BioGRID/HPRD) [PMID 10903324]; EEF2K (HPRD) [PMID 11500364]; GNAS (IntAct) [PMID 30209400]; GNB1 (IntAct) [PMID 30209400]; GNG2 (IntAct) [PMID 30209400]; MTOR (HPRD) [PMID 11733037]; PDPK1 (HPRD) [PMID 11733037]; PRKCE (HPRD) [PMID 16810323]; RAMP1 (IntAct/DIP/BioGRID/HPRD) [PMID 9620797, 11535606, 11847213, 12234182, 12574158, 12684503 and 5 more]; RAMP2 (HPRD) [PMID 10217420]; RAMP3 (BioGRID/HPRD) [PMID 11387328]; RPS6 (HPRD) [PMID 16810323].
CALCRL is in a complex with RAMP1 (CORUM) [PMID 11387328, 11535606]; RAMP2 (CORUM) [PMID 11387328]; RAMP3 (CORUM) [PMID 11387328].